Set: MTX1
Species: Homo sapiens
Database: Harmonizome dataset Pathway Commons Protein-Protein Interactions
Description: metaxin 1.  (NCBI Entrez Gene Database, 4580)
Link: http://www.ncbi.nlm.nih.gov/gene/4580
Set type: interacting protein
Association: protein-protein associations from low-throughput or high-throughput protein-protein interaction data
Measurement: association by data aggregation

Genes (232):
SLC3A2, LETM1, AGPS, VAC14, SPTLC1, PGRMC1, YWHAQ, SLC25A3, TOMM40, DHRS7, NOMO1, CCNC, ATP5PO, ACSL4, MED20, SRP72, TUBA1B, APMAP, NIPSNAP1, SCAMP3, ATP2A2, RDH11, ATAD3A, HEATR1, ATP5F1B,
SMC3, PGAM5, TUBA1C, YWHAB, EPHX1, ALDH3A2, CISD1, PHGDH, OSBPL8, POLR2B, ATP5F1C, PPP6C, TRIM28, ATAD3B, KPNA2, NDUFS2, SAMM50, MED23, HM13, RAI14, RAB5B, CYP51A1, SCO2, COPB2, MED24,
TMEM161A, TTI1, PRKAR2A, CLPB, PSMC6, MICOS10, POLR2A, LRPPRC, HACD3, YWHAE, CANX, TMX1, TUFM, MED26, BCAP31, LMAN2, ARFGEF1, DDX20, PTPN1, MED14, PRKDC, CLPX, GCN1, FAR1, B3GNT1,
RPN1, RAB11A, HUWE1, YWHAG, SPAG5, TRAFD1, XPO5, CYB5R3, MED4, IPO8, MTX2, DYNC1LI2, HSPA1B, RAD23B, SCFD1, RTN4, SMC1A, TMBIM4, DPM1, TBC1D15, CSTF1, UBC, UNC45A, MED12, LPCAT1,
LMBR1, CDK19, AIFM1, PTGES2, ESYT1, GNPAT, DHRS7B, AFG3L2, CAD, VAT1, DNAJB12, CHCHD3, FANCD2, RAB6A, COPB1, NUP93, MED15, MED8, COPA, FDFT1, STT3B, GOLGA2, KLHDC2, UBE3C, TRAP1,
HSPA8, NDUFS3, TIMM50, MED27, RAB5C, RAB2A, CIP2A, SCCPDH, XPO1, EMD, MED16, MDN1, MED29, HADHA, CLN8, GLUD1, TOR1AIP1, DNAJA1, MTDH, SUCLA2, RAB8A, NCLN, MED25, TFRC, SACM1L,
PIKFYVE, PYCR2, CAPRIN1, HSPD1, YME1L1, HLA-C, RDH13, DNAJC11, NLRX1, SLC7A5, VDAC1, DNAJA2, RPL14, ATP5PB, VCP, TUBB4B, FAF2, LRRC59, GDPD1, IMMT, MOGS, MED13L, DDOST, DYNC1H1, NOP58,
TOMM70, RPL3, IPO7, TNPO1, NSDHL, PPT1, ATP1B3, TBCD, HAX1, MED9, COMT, RUVBL1, HSD17B12, ARL8B, CLPTM1, RAB7A, PTOV1, ATR, DHCR7, CERS1, NUP205, SRP68, MON2, STT3A, TM9SF4,
GPAT4, DYNC1I2, SEC22B, ACSL1, ATP5F1A, AKAP8L, DYNC1LI1, SEC61A1, RFC3, WRNIP1, TRIP13, TMED9, PGRMC2, ESYT2, MED17, SPTLC2, MED13, YWHAZ, ATP2B4, AUP1, ARFGEF2, CHCHD6, HECTD1, ACSL3, DDB1,
RAB14, NUP210, SLC25A5, RAB4A, ATP1A1, CLCC1, SRPRB
